Organism: Mus musculus
Source: Alliance of Genome Resources disease annotations
Evidence codes: IEA electronic annotation

Associated genes (1):
- Rmp64 (ribonuclease MRP subunit p64): implicated via orthology, IEA based on RMP64 (Hsa)

Disease: anauxetic dysplasia 3
A spondyloepimetaphyseal dysplasia that is characterized by severe short stature, brachydactyly, skin laxity, joint hypermobility, and joint dislocations and that has material basis in homozygous mutation in the NEPRO gene on chromosome 3q13.
Identifier: DOID:0080963
Synonyms: ANXD3; NEPRO-RELATED CONDITION
Parent terms: is a autosomal recessive disease; is a anauxetic dysplasia
